MP_ABNORMAL_NASAL_CARTILAGE_MORPHOLOGY
Mus musculus, MSigDB 2026.2.Mm, Mammalian Phenotype Ontology

any structural abnormality of any of the cartilaginous elements formed from hyaline cartilage that provide form and support to the nose

Exact source: MP:0031449

Members (25):
- Vax1 (ventral anterior homeobox 1)
- Fgfr2 (fibroblast growth factor receptor 2)
- Gas1 (growth arrest specific 1)
- Csgalnact1 (chondroitin sulfate N-acetylgalactosaminyltransferase 1)
- Tmem107 (transmembrane protein 107)
- Tcof1 (treacle ribosome biogenesis factor 1)
- Ccn2 (cellular communication network factor 2)
- Cdon (cell adhesion associated, oncogene regulated)
- Foxc1 (forkhead box C1)
- Pax7 (paired box 7)
- Hhat (hedgehog acyltransferase)
- Ror2 (receptor tyrosine kinase-like orphan receptor 2)
- Gsc (goosecoid homeobox)
- Dlx6 (distal-less homeobox 6)
- Alx1 (ALX homeobox 1)
- Bmp7 (bone morphogenetic protein 7)
- Otx2 (orthodenticle homeobox 2)
- Dlx5 (distal-less homeobox 5)
- Pcsk6 (proprotein convertase subtilisin/kexin type 6)
- Chuk (conserved helix-loop-helix ubiquitous kinase)
- Satb2 (special AT-rich sequence binding protein 2)
- Pkdcc (protein kinase domain containing, cytoplasmic)
- Ctnnb1 (catenin beta 1)
- Pax6 (paired box 6)
- Gli3 (GLI-Kruppel family member GLI3)
